Organism: Rattus norvegicus
Source: miEAA, GO Annotations indirect mature

microRNAs (12):
- rno-let-7d-5p
- rno-miR-181d-3p
- rno-miR-1-3p
- rno-miR-133a-5p
- rno-miR-134-5p
- rno-miR-206-3p
- rno-miR-124-3p
- rno-miR-10b-5p
- rno-miR-29b-3p
- rno-miR-290
- rno-miR-34a-3p
- rno-miR-376b-5p

microRNA set: axon extension (GO:0048675)
